# pyrimidine-nucleoside phosphorylase activity

Organism: Pseudomonas aeruginosa PAO1
Source: Gene Ontology annotations
Aspect: molecular function
Evidence codes: IBA biological aspect of ancestor; IEA electronic annotation

Catalysis of the reaction: pyrimidine nucleoside + phosphate = pyrimidine + alpha-D-ribose 1-phosphate.

Genes annotated directly (1):
- PA1574 (hypothetical protein): enables, IEA; IBA

Further genes annotated to more specific terms (1):
- PA2609 (hypothetical protein)

Identifier: GO:0016154
Parent terms: is a pentosyltransferase activity
Child terms with annotated genes: uridine phosphorylase activity (1); thymidine phosphorylase activity (2)
